Lung_Moran02_137genes
Homo sapiens, GeneSigDB

Table 2 Cluster 1: the 146 genes overexpressed in ALR  tumors  grouped by function

Tissue: Lung
Study organism: Human
Platform: affy_HuGeneFL
Source paper: PMID 12473593, table21

Genes (9):
PIM1 LAMB2 CD53 CD2 CD163 CD38 PIM2 CXCR4 CD14
